PMC7549391 F2
Homo sapiens, Enrichr library PFOCR Pathways 2023

Study: PMC7549391
Set type: genes read from a pathway figure of a published paper
Resource: https://pfocr.wikipathways.org/

Genes (11):
- CD36 (CD36 molecule (CD36 blood group))
- CERS3 (ceramide synthase 3)
- MFF (mitochondrial fission factor)
- CERS1 (ceramide synthase 1)
- CERS4 (ceramide synthase 4)
- CERS5 (ceramide synthase 5)
- KDSR (3-ketodihydrosphingosine reductase)
- SREBF1 (sterol regulatory element binding transcription factor 1)
- CERS6 (ceramide synthase 6)
- ASAH1 (N-acylsphingosine amidohydrolase 1)
- CERS2 (ceramide synthase 2)
